Chlamydia psittaci: curated Gene Ontology annotations
Source: UniProt-GOA
Evidence codes: ISS sequence or structural similarity

5'-3' DNA helicase activity (molecular function, GO:0043139)
- Q46259 (Probable plasmid replicative DNA helicase): enables, ISS

ATP hydrolysis activity (molecular function, GO:0016887)
- Q46259: enables, ISS
